Organism: Rattus norvegicus
Source: Rat Genome Database disease ontology annotations
Evidence codes: ISO sequence orthology

Genes annotated directly (14):
- Sos1 (SOS Ras/Rac guanine nucleotide exchange factor 1): ISO from ClinVar PMID:17143282
- Fryl (FRY like transcription coactivator): ISO from ClinVar PMID:25741868
- Slc2a10 (solute carrier family 2 member 10): ISO from ClinVar PMID:16550171
- Chd7 (chromodomain helicase DNA binding protein 7): ISO from ClinVar PMID:17253929
- Bckdk (branched chain ketoacid dehydrogenase kinase): ISO from ClinVar PMID:25741868
- Hecw2 (HECT, C2 and WW domain containing E3 ubiquitin protein ligase 2): ISO from ClinVar
- Ltbp4 (latent transforming growth factor beta binding protein 4): ISO from ClinVar PMID:19836010
- Cars2 (cysteinyl-tRNA synthetase 2, mitochondrial): ISO from ClinVar PMID:25741868
- Fgfr3 (fibroblast growth factor receptor 3): ISO from ClinVar PMID:10053006
- Rhob (ras homolog family member B): ISO from ClinVar PMID:25741868
- Lztr1 (leucine zipper like post translational regulator 1): ISO from ClinVar PMID:25741868
- Myt1l (myelin transcription factor 1-like): ISO from ClinVar PMID:25741868
- Msto1 (misato mitochondrial distribution and morphology regulator 1): ISO from ClinVar
- Ppp1cb (protein phosphatase 1 catalytic subunit beta): ISO from ClinVar PMID:25741868

Disease: Pulmonary Artery Stenosis
Narrowing of the PULMONARY ARTERIES.
Identifier: DOID:9007366
Synonyms: Pulmonary Artery Stenoses
Parent terms: is a Arterial Occlusive Diseases
